# CEFOTAXIME SODIUM

Organism: Homo sapiens
Source: Harmonizome dataset DGIdb Drug Targets 2026
Set type: drug
Association: protein-drug associations by data aggregation and curation
Measurement: association by data aggregation

Genes (15):
SLC22A8 GSR TNF TDP1 CBX1 MPHOSPH8 POLH RECQL APEX1 POLB POLI POLK VDR KDM4A EHMT2

Link: https://dgidb.org/results?searchType=drug&searchTerms=CEFOTAXIME SODIUM
